# Peptidoglycan binding-like

Organism: Homo sapiens
Source: Harmonizome dataset InterPro Predicted Protein Domain Annotations
Set type: protein domain
Association: protein-protein domain associations by sequence similarity to domain signatures
Measurement: association by computational motif search

Genes (20):
- MMP1 (matrix metallopeptidase 1)
- MMP10 (matrix metallopeptidase 10)
- MMP12 (matrix metallopeptidase 12)
- MMP13 (matrix metallopeptidase 13)
- MMP14 (matrix metallopeptidase 14)
- MMP15 (matrix metallopeptidase 15)
- MMP16 (matrix metallopeptidase 16)
- MMP17 (matrix metallopeptidase 17)
- MMP19 (matrix metallopeptidase 19)
- MMP2 (matrix metallopeptidase 2)
- MMP20 (matrix metallopeptidase 20)
- MMP21 (matrix metallopeptidase 21)
- MMP24 (matrix metallopeptidase 24)
- MMP25 (matrix metallopeptidase 25)
- MMP27 (matrix metallopeptidase 27)
- MMP28 (matrix metallopeptidase 28)
- MMP3 (matrix metallopeptidase 3)
- MMP7 (matrix metallopeptidase 7)
- MMP8 (matrix metallopeptidase 8)
- MMP9 (matrix metallopeptidase 9)

Link: https://www.ebi.ac.uk/interpro/entry/IPR002477
